# peptidyl-methionine modification

Organism: Bos taurus
Source: Gene Ontology annotations
Aspect: biological process
Evidence codes: ISS sequence or structural similarity

The modification of peptidyl-methionine.

Genes annotated directly (1):
- APOA1 (apolipoprotein A1): involved in, ISS

Further genes annotated to more specific terms (1):
NAA60

Identifier: GO:0018206
Parent terms: is a protein modification process
Child terms with annotated genes: N-terminal peptidyl-methionine acetylation (1)
